Organism: Rattus norvegicus
Source: Alliance of Genome Resources disease annotations
Evidence codes: IDA direct assay; IEA electronic annotation; IEP expression pattern; IMP mutant phenotype

Associated genes (152):
- Acan: implicated via orthology, IEA based on ACAN (Hsa) | marker, IEP PMID:21853458
- Adam12: implicated via orthology, IEA based on ADAM12 (Hsa)
- Adamts14: implicated via orthology, IEA based on ADAMTS14 (Hsa)
- Adamts5 (ADAM metallopeptidase with thrombospondin type 1 motif, 5): marker via orthology, IEA based on ADAMTS5 (Hsa) | implicated, IMP PMID:23546441 | marker, IEP PMID:17530714; IEP PMID:22670655
- Ager: marker, IEP PMID:23894457
- Anxa2: marker via orthology, IEA based on ANXA2 (Hsa)
- Anxa5: marker via orthology, IEA based on ANXA5 (Hsa)
- Ar: implicated via orthology, IEA based on AR (Hsa)
- Aspn: implicated via orthology, IEA based on ASPN (Hsa)
- Atf6: marker, IEP PMID:31007149
- Atp7a: implicated via orthology, IEA based on Atp7a (Mmu)
- B2m: marker via orthology, IEA based on B2M (Hsa)
- Bad: marker via orthology, IEA based on BAD (Hsa)
- Bag6: implicated via orthology, IEA based on BAG6 (Hsa)
- Bax: marker via orthology, IEA based on BAX (Hsa) | marker, IEP PMID:20131282
- Bax-ps2: marker via orthology, IEA based on BAX (Hsa)
- Bcl2: marker via orthology, IEA based on BCL2 (Hsa) | marker, IEP PMID:20131282
- Becn1: marker via orthology, IEA based on BECN1 (Hsa) | marker, IEP PMID:23589102; IEP PMID:31007149
- Bglap: marker via orthology, IEA based on BGLAP (Hsa) | implicated via orthology, IEA based on BGLAP (Hsa) | implicated, IDA PMID:21387139
- Bmp2: implicated via orthology, IEA based on BMP2 (Hsa)
- Bmp4: implicated via orthology, IEA based on BMP4 (Hsa)
- Bmp7: implicated via orthology, IEA based on Bmp7 (Mmu)
- Bmpr1a: implicated via orthology, IEA based on Bmpr1a (Mmu)
- Casp12: marker, IEP PMID:31007149
- Casp3: marker, IEP PMID:29138829; IEP PMID:29621761
- Casp6 (caspase 6): marker, IEP PMID:29621761
- Casp7: marker, IEP PMID:29621761
- Casp8: marker, IEP PMID:29621761
- Casp9: marker, IEP PMID:29138829
- Cav1: marker, IEP PMID:16508959
- Ccl22: marker via orthology, IEA based on CCL22 (Hsa)
- Ccr4 (C-C motif chemokine receptor 4): marker via orthology, IEA based on CCR4 (Hsa)
- Cd36 (CD36 molecule): implicated via orthology, IEA based on CD36 (Hsa) | marker via orthology, IEA based on CD36 (Hsa) | marker, IEP PMID:19342682
- Cdkn2a: marker, IEP PMID:24009074
- Chi3l1: marker, IEP PMID:25308850
- Chit1: marker, IEP PMID:25308850
- Cilp: implicated via orthology, IEA based on CILP (Hsa)
- Clec3b: implicated via orthology, IEA based on CLEC3B (Hsa)
- Col10a1: marker, IEP PMID:22670655
- Col11a1: implicated via orthology, IEA based on Col11a1 (Mmu)
- Col1a1: implicated via orthology, IEA based on COL1A1 (Hsa) | marker, IEP PMID:25128628
- Col2a1: implicated via orthology, IEA based on COL2A1 (Hsa) | implicated, IDA PMID:19216861
- Col9a1: implicated via orthology, IEA based on Col9a1 (Mmu)
- Ctnnb1: marker, IEP PMID:22702043
- Cyp19a1: implicated via orthology, IEA based on CYP19A1 (Hsa)
- Ddit3: marker, IEP PMID:31007149
- Ddr2: marker, IEP PMID:31258642; IEP PMID:25975052 | implicated via orthology, IEA based on DDR2 (Hsa)
- Dgat2: marker via orthology, IEA based on DGAT2 (Hsa)
- Dkk1: implicated, IMP PMID:20131282
- Dll4: marker, IEP PMID:28147322
- Eef1a1: marker, IEP PMID:25435813
- Efemp1: implicated via orthology, IEA based on efemp1 (Dre) | marker via orthology, IEA based on EFEMP1 (Hsa)
- Efemp2: marker, IEP PMID:31396630
- Egr1: marker via orthology, IEA based on EGR1 (Hsa)
- Eif2ak3: marker, IEP PMID:31007149
- Enpp1: implicated via orthology, IEA based on Enpp1 (Mmu)
- Epas1 (endothelial PAS domain protein 1): marker via orthology, IEA based on EPAS1 (Hsa)
- Epo: implicated via orthology, IEA based on EPO (Hsa)
- Erg: implicated via orthology, IEA based on Erg (Mmu)
- Ern1: marker, IEP PMID:31007149
- Errfi1: implicated via orthology, IEA based on Errfi1 (Mmu)
- Esr1 (estrogen receptor 1): implicated via orthology, IEA based on ESR1 (Hsa)
- Esr2 (estrogen receptor 2): implicated via orthology, IEA based on ESR2 (Hsa)
- F2: implicated via orthology, IEA based on F2 (Hsa)
- Fas: marker, IEP PMID:23934157
- Fcgr2a: implicated via orthology, IEA based on FCGR2A (Hsa)
- Fcgr2al1: implicated via orthology, IEA based on FCGR2A (Hsa)
- Fgfr1: implicated via orthology, IEA based on FGFR1 (Hsa)
- Flt1: marker via orthology, IEA based on FLT1 (Hsa)
- Fn1: marker via orthology, IEA based on FN1 (Hsa)
- Frzb: implicated via orthology, IEA based on FRZB (Hsa)
- Gdf5: implicated via orthology, IEA based on GDF5 (Hsa), Gdf5 (Mmu)
- Gh1: marker via orthology, IEA based on GH1 (Hsa)
- Ghr: implicated via orthology, IEA based on GHR (Hsa)
- Gsr: marker via orthology, IEA based on GSR (Hsa)
- Hbp1: marker via orthology, IEA based on HBP1 (Hsa)
- Hfe (homeostatic iron regulator): implicated via orthology, IEA based on HFE (Hsa)
- Hif1a: marker via orthology, IEA based on HIF1A (Hsa)
- Hmgb1: marker via orthology, IEA based on HMGB1 (Hsa)
- Hmgb1-ps33: marker via orthology, IEA based on HMGB1 (Hsa)
- Hmgb1-ps34: marker via orthology, IEA based on HMGB1 (Hsa)
- Hmgb1-ps8: marker via orthology, IEA based on HMGB1 (Hsa)
- Hmgb1l2: marker via orthology, IEA based on HMGB1 (Hsa)
- Hmgb1l5: marker via orthology, IEA based on HMGB1 (Hsa)
- Hmgb2: marker via orthology, IEA based on HMGB2 (Hsa)
- Hmgb2-ps6: marker via orthology, IEA based on HMGB2 (Hsa)
- Hmgb2l1: marker via orthology, IEA based on HMGB2 (Hsa)
- Hmgb2l2: marker via orthology, IEA based on HMGB2 (Hsa)
- Hsp90aa1: marker via orthology, IEA based on HSP90AA1 (Hsa)
- Hspa1a: implicated, IMP PMID:16394269
- Hspa5: marker, IEP PMID:31007149
- Ifna1: marker, IEP PMID:30456844
- Igf1: marker via orthology, IEA based on IGF1 (Hsa) | marker, IEP PMID:17133593
- Igf1r: marker via orthology, IEA based on IGF1R (Hsa)
- Igf2 (insulin-like growth factor 2): marker via orthology, IEA based on IGF2 (Hsa)
- Igfbp3: marker via orthology, IEA based on IGFBP3 (Hsa)
- Ihh: marker, IEP PMID:24786088 | marker via orthology, IEA based on IHH (Hsa)
- Il1a (interleukin 1 alpha): marker via orthology, IEA based on IL1A (Hsa) | marker, IEP PMID:24534736
- Il1b: marker, IEP PMID:22890185
- Il2: marker via orthology, IEA based on IL2 (Hsa)
- Il4: implicated via orthology, IEA based on IL4 (Hsa) | implicated, IDA PMID:18182309
- Il4r: implicated via orthology, IEA based on IL4R (Hsa) | marker via orthology, IEA based on IL4R (Hsa)
- Il5 (interleukin 5): marker via orthology, IEA based on IL5 (Hsa)
- Ins1: marker via orthology, IEA based on INS (Hsa)
- Ins2: marker via orthology, IEA based on INS (Hsa)
- Jag1: marker via orthology, IEA based on JAG1 (Hsa)
- Kl: implicated via orthology, IEA based on KL (Hsa)
- Lep: marker via orthology, IEA based on LEP (Hsa)
- Lepr: implicated via orthology, IEA based on LEPR (Hsa) | marker via orthology, IEA based on LEPR (Hsa)
- Lpar1 (lysophosphatidic acid receptor 1): implicated via orthology, IEA based on LPAR1 (Hsa)
- Lrp5 (LDL receptor related protein 5): implicated via orthology, IEA based on LRP5 (Hsa)
- Lrpap1: marker, IEP PMID:24754147
- Map1lc3a (microtubule-associated protein 1 light chain 3 alpha): marker, IEP PMID:23589102
- Map1lc3b: marker, IEP PMID:31007149
- Mapk3: marker, IEP PMID:29364174
- Matn3: implicated via orthology, IEA based on MATN3 (Hsa), Matn3 (Mmu)
- Mir146a: marker via orthology, IEA based on MIR146A (Hsa)
- Mir34a: marker via orthology, IEA based on MIR34A (Hsa) | implicated, IMP PMID:30048987
- Mmp1: marker, IEP PMID:21167838 | marker via orthology, IEA based on MMP1 (Hsa)
- Mmp13: marker, IEP PMID:31258642; IEP PMID:22890185; IEP PMID:17530714; 1 more | implicated via orthology, IEA based on MMP13 (Hsa)
- Mmp1b: marker via orthology, IEA based on MMP1 (Hsa)
- Mmp2: marker via orthology, IEA based on MMP2 (Hsa)
- Mmp3: implicated, IMP PMID:22114772 | implicated via orthology, IEA based on MMP3 (Hsa)
- Mmp8: marker via orthology, IEA based on MMP8 (Hsa)
- Mmp9: marker via orthology, IEA based on MMP9 (Hsa)
- Myl3: implicated via orthology, IEA based on Myl3 (Mmu)
- Napepld (N-acyl phosphatidylethanolamine phospholipase D): marker, IEP PMID:20722027
- Ncam1: marker, IEP PMID:31742919
- Ncor2 (nuclear receptor co-repressor 2): implicated via orthology, IEA based on NCOR2 (Hsa)
- Nfatc1: marker, IEP PMID:34738623
- Ngf: implicated, IMP PMID:25677108; IMP PMID:33806315
- Pecam1: marker, IEP PMID:21864409
- Penk: marker, IEP PMID:21928671
- Pik3r1: marker via orthology, IEA based on PIK3R1 (Hsa)
- Pomc: implicated via orthology, IEA based on POMC (Hsa)
- Ptger2: implicated, IDA PMID:29380171 | marker, IEP PMID:39273553
- Ptges: marker, IEP PMID:17530714
- Ptgs2: implicated via orthology, IEA based on PTGS2 (Hsa) | marker, IEP PMID:29380171
- Rps6: marker, IEP PMID:31007149
- Serpina1: marker via orthology, IEA based on SERPINA1 (Hsa) | marker, IEP PMID:20434574
- Slc26a2 (solute carrier family 26 member 2): implicated via orthology, IEA based on SLC26A2 (Hsa)
- Smad3 (SMAD family member 3): implicated via orthology, IEA based on Smad3 (Mmu)
- Tent5a: implicated via orthology, IEA based on TENT5A (Hsa)
- Tgfa: marker via orthology, IEA based on TGFA (Hsa) | marker, IEP PMID:17968906
- Tgfbr1: implicated via orthology, IEA based on Tgfbr1 (Mmu)
- Tgfbr2: implicated via orthology, IEA based on TGFBR2 (Hsa)
- Tnfrsf10b: marker, IEP PMID:14872496
- Tnfrsf11b: implicated via orthology, IEA based on TNFRSF11B (Hsa)
- Tnfsf10: marker, IEP PMID:14872496
- Trpv1: implicated, IMP PMID:15837818
- Trpv4: implicated via orthology, IEA based on TRPV4 (Hsa)
- Ulk1: marker, IEP PMID:23589102

Disease: osteoarthritis
An arthritis that has material basis in worn out cartilage located in joint.
Identifier: DOID:8398
Synonyms: degenerative arthritides; Degenerative Arthritis; degenerative joint disease; DIPOA; GOA1; hypertrophic arthritis
Parent terms: is a rheumatic disease; is a arthritis; is a Diseases of the Aged
